microRNA set: Hand, Foot And Mouth Disease
Species: Homo sapiens
Database: miEAA, HMDD precursor

microRNAs (8):
- hsa-mir-140
- hsa-mir-143
- hsa-mir-148a
- hsa-mir-21
- hsa-mir-324
- hsa-mir-362
- hsa-mir-545
- hsa-mir-628
